Disease: Bartter disease type 2
Species: Homo sapiens
Database: GenCC gene-disease validity submissions
Identifier: MONDO:0009424

Genes (1):
- KCNJ1 (potassium inwardly rectifying channel subfamily J member 1): definitive (autosomal recessive, ClinGen) PMID:7635463 PMID:8841184; strong (autosomal recessive, Labcorp Genetics (formerly Invitae)) PMID:11893344 PMID:12122007; strong (autosomal recessive, PanelApp Australia) PMID:7635463 PMID:8841184; definitive (autosomal recessive, Natera); 1 more
